Organism: Rattus norvegicus
Source: Rat Genome Database disease ontology annotations
Evidence codes: ISO sequence orthology

Genes annotated directly (1):
- Myh9 (myosin, heavy chain 9): ISO from ClinVar PMID:25741868

Disease: type 1 diabetes mellitus 17
A type 1 diabetes mellitus that has material basis in mutation of the locus at chromosome 10q25.
Identifier: DOID:0110754
Synonyms: IDDM17; insulin-dependent diabetes mellitus 17; T1D17
Parent terms: is a type 1 diabetes mellitus
